positive regulation of transcription by RNA polymerase I
Xenopus laevis, Gene Ontology annotations

Any process that activates or increases the frequency, rate or extent of transcription mediated by RNA polymerase I.

Identifier: GO:0045943
Synonyms: positive regulation of transcription from Pol I promoter; positive regulation of transcription from RNA polymerase I promoter; up regulation of transcription from RNA polymerase I promoter; up-regulation of transcription from RNA polymerase I promoter; upregulation of transcription from RNA polymerase I promoter
Parent terms: is a regulation of transcription by RNA polymerase I; is a positive regulation of DNA-templated transcription
Regulates: positively regulates transcription by RNA polymerase I
Child terms with annotated genes: positive regulation of transcription of nucleolar large rRNA by RNA polymerase I (1)
Aspect: biological process
Evidence codes: IEA electronic annotation; ISS sequence or structural similarity

Genes annotated directly (4):
- dhx33.L (DEAH-box helicase 33 L homeolog): acts upstream of or within, IEA
- ubtf.L (upstream binding transcription factor L homeolog): acts upstream of or within, ISS
- ubtf.S (upstream binding transcription factor S homeolog): acts upstream of or within, ISS
- wdr75.L (WD repeat domain 75 L homeolog): acts upstream of or within, IEA

Further genes annotated to more specific terms (1):
- nol11.S (nucleolar protein 11 S homeolog)
